HINFP (histone H4 transcription factor)
Homo sapiens, ChEA3 tissue library, circulatory

Content: genes co-expressed with the factor in samples of this tissue

Co-expressed genes (300):
SLC27A5, C2orf81, CYB5R5, C15orf40, ZNF383, UGT1A1, FAM221A, PDE6A, TRIM73, TMEM236, SLC14A2, SACK1F, CAPS, CATSPER2, CCDC30, ZNF774, SAG, C3orf62, KIR3DX1, CFAP92, CHRNA7, GLB1L3, FAM227A, MYCBPAP, ZNF431,
GTF2IP7, PCDHA4, ADCY2, MCF2L2, SLC71A3P, RP11-307A17.2, ZNF382, C2CD3, SUZ12P1, SPRYD4, MAPKAPK5, RASEF, TYW5, C5AR2, KLRD1, GADL1, ZNF891, SLC35E3, BDH1, NIBAN3, ZNF875, ACSM2B, ZNF8, HCAR1, UNC13C,
PTBP2, WHAMMP3, SFXN2, C4orf36, ABHD12B, SH2D3A, CTD-2311M21.2, STARD9, CTD-2554C21.2, CFAP221, INO80D, SERPINA10, RP11-33B1.1, FAM47E, DELEC1, ZNF506, ZNF200, AC073333.1, LCN15, C2orf92, SPN, RPS6KA5, CDKL5, GOLGA2P5, HLA-DQA1,
ZNF7, L3MBTL1, LRRTM2, CHRM5, HSD17B2, ZBTB25, SFMBT2, MTO1, AGO3, C4BPB, ZNF562, ASPA, CCDC125, SRGAP3, HELB, INTS6, CROCCP3, OLA1P3, RP3-449O17.1, SPIB, ZNF347, CTCFL, DMAC2L, KIAA2012, KCNB1,
ZNF793, NPIPB4, ZNF37BP, CATSPERG, C12orf76, GARNL3, ZNF611, AC009060.1, LRCH3, SPDYE16, AP4S1, WFDC1, USP49, POLR2J3, POU5F2, SCAND2P, ANKRD20A19P, NANOG, SPATA6L, RGMA, L2HGDH, ATXN3, TTC7B, LINC02210, CLMN,
ZNF519, ZC3H11D, KANSL1L, GPR83, MTRFR, ZNF527, ZNF814, GTF2IRD2, PLXDC1, MGAT4C, CSMD3, ZNF674, ZNF554, CCDC88B, NPFFR1, PCBD2, KIF6, HLA-L, ZNF556, PRDM7, METTL21A, PIAS2, AP3B2, ZNF546, GALR1,
MDM4, TRMT9B, RREB1, ZNF566, ZNF445, STK33, RP11-153M7.3, CCDC200, GPR155, OAZ3, DISP2, FAM106A, LHFPL5, RP11-455G16.1, ZNF665, DLEU1, DAPK2, ZNF529, MUC20, FRRS1L, ZNF555, GYG2P1, ZBTB20, PPP5D1P, CCDC7,
TRMT10B, RP11-646I6.3, TVP23A, AC109486.1, RP5-1000K24.2, IYD, F2RL3, ZDHHC15, RP11-226E21.4, TMEM116, GREB1, AL023806.1, MMS22L, SYT15, KLHL33, ODF2L, B4GALNT2, OPRM1, ACSBG1, WTIP, SMAD2, PRRG4, RP11-169L17.3, FGF13, FBXO27,
CD38, B3GALT5, RP11-453N18.1, TPH2, GPR82, GABPB2, ARL17B, KIAA1958, PLEKHA5, SLC4A5, CFL1P1, OPRD1, SNX29P2, ASB3, RDH16, ZNF493, EFCAB6, UBE3D, BRAF, SLC25A16, RP11-386I23.1, MPV17L, TRAPPC3L, CTD-2206N4.4, TLL2,
HTN1, PROM2, EXOSC6, NXNL2, DSC2, RP11-308D16.2, SPDYE1, CNKSR3, TUT4, TCEANC2, TCF23, RP11-74M13.4, CFLAR, EPPIN, ARIH1, AKR1B15, IGFL4, REL, ATAD2B, ZNF708, CTC-281F24.3, TIGD1, ZNF675, C8orf34, KIAA0825,
ZNF141, KCNV1, NWD1, KCNJ13, ACSM2A, CYP4F8, ZNF440, ARHGAP15, REPS2, ZNF101, RAD51D, AC024560.3, RP11-484L7.2, RP11-9J18.1, PGBD2, ZNF714, ZNF789, LINC02898, KLF8, CPN2, ACOT11, E2F5, RAB3IP, GCSAML, PHC3,
ZNF233, FTO, TMC2, ANKLE1, DGKH, PFN1P2, SMG1P3, LRRC74B, SPDYE5, TEX9, OCLN, PARP15, FAM241A, ADGRE2, UNC80, ZNF788P, ZNF273, PATL2, CARINH, POU2F1, SGK3, APOL4, ZNF264, WDR31, KCNA7
